# SLC25A36

Organism: Homo sapiens
Source: miEAA, NPInter precursor

microRNAs (4):
hsa-mir-222 hsa-mir-6838 hsa-mir-448 hsa-mir-24-1
